PMC10286347-12905 2023 2426 MOESM1 ESM.docx-0-MAP3K13 MAP3K13
Homo sapiens, Enrichr library Rummagene kinases

Study: PMC10286347
Set type: gene sets mined from supplementary tables of open-access papers
Resource: https://rummagene.com/

Genes (65):
- BORCS8-MEF2B (BORCS8-MEF2B readthrough)
- FTMT (ferritin mitochondrial)
- MAP3K14 (mitogen-activated protein kinase kinase kinase 14)
- MAP4K3 (mitogen-activated protein kinase kinase kinase kinase 3)
- MAPK1 (mitogen-activated protein kinase 1)
- MAPK3 (mitogen-activated protein kinase 3)
- MAPKAP1 (MAPK associated protein 1)
- MAX (MYC associated transcriptional regulator X)
- MC1R (melanocortin 1 receptor)
- MCL1 (MCL1 apoptosis regulator, BCL2 family member)
- MDC1 (mediator of DNA damage checkpoint 1)
- MDH2 (malate dehydrogenase 2)
- MDM2 (MDM2 proto-oncogene)
- MDM4 (MDM4 regulator of p53)
- MECOM (MDS1 and EVI1 complex locus)
- MEF2B (myocyte enhancer factor 2B)
- MEN1 (menin 1)
- MERTK (MER proto-oncogene, tyrosine kinase)
- MET (MET proto-oncogene, receptor tyrosine kinase)
- MGA (MAX dimerization protein MGA)
- MGMT (O-6-methylguanine-DNA methyltransferase)
- MKNK1 (MAPK interacting serine/threonine kinase 1)
- MLH1 (mutL homolog 1)
- MLH3 (mutL homolog 3)
- MMS19 (MMS19 cytosolic iron-sulfur assembly component)
- MPL (MPL proto-oncogene, thrombopoietin receptor)
- MRE11 (MRE11 double strand break repair nuclease)
- MS4A1 (membrane spanning 4-domains A1)
- MSH2 (mutS homolog 2)
- MSH3 (mutS homolog 3)
- MSH4 (mutS homolog 4)
- MSH5 (mutS homolog 5)
- MSH6 (mutS homolog 6)
- MST1 (macrophage stimulating 1)
- MST1L (macrophage stimulating 1 like (pseudogene))
- MST1R (macrophage stimulating 1 receptor)
- MTAP (methylthioadenosine phosphorylase)
- MTDH (metadherin)
- MTHFR (methylenetetrahydrofolate reductase)
- MTRR (5-methyltetrahydrofolate-homocysteine methyltransferase reductase)
- MUC16 (mucin 16, cell surface associated)
- MUC6 (mucin 6, oligomeric mucus/gel-forming (gene/pseudogene))
- MUS81 (MUS81 structure-specific endonuclease subunit)
- MUTYH (mutY DNA glycosylase)
- MYB (MYB proto-oncogene, transcription factor)
- MYCL (MYCL proto-oncogene, bHLH transcription factor)
- MYCLP1 (MYCL pseudogene 1)
- MYCN (MYCN proto-oncogene, bHLH transcription factor)
- MYD88 (MYD88 innate immune signal transduction adaptor)
- MYOD1 (myogenic differentiation 1)
- MYSM1 (Myb like, SWIRM and MPN domains 1)
- NABP2 (nucleic acid binding protein 2)
- NBN (nibrin)
- NCOA2 (nuclear receptor coactivator 2)
- NCOA3 (nuclear receptor coactivator 3)
- NCOA4 (nuclear receptor coactivator 4)
- NCOR1 (nuclear receptor corepressor 1)
- NCOR2 (nuclear receptor corepressor 2)
- NEGR1 (neuronal growth regulator 1)
- NEIL2 (nei like DNA glycosylase 2)
- NF1 (neurofibromin 1)
- NF2 (NF2, moesin-ezrin-radixin like (MERLIN) tumor suppressor)
- NFE2L2 (NFE2 like bZIP transcription factor 2)
- NFKB1 (nuclear factor kappa B subunit 1)
- NFKBIA (NFKB inhibitor alpha)
